Organism: Homo sapiens
Source: DisGeNET, all sources
Class: Disease or Syndrome

Score 0.3 or more (2):
RNF216 PNPLA6

Score below 0.1, mostly text-mined (6):
- STUB1 (STIP1 homology and U-box containing protein 1)
- GNRH1 (gonadotropin releasing hormone 1)
- PRKN (parkin RBR E3 ubiquitin protein ligase)
- OTUD4 (OTU deubiquitinase 4)
- MUL1 (mitochondrial E3 ubiquitin protein ligase 1)
- CBLL2 (Cbl proto-oncogene like 2)

Disease: Cerebellar Ataxia and Hypogonadotropic Hypogonadism
UMLS: C1859305
